Organism: Homo sapiens
Source: miEAA, NPInter precursor

microRNAs (1):
- hsa-mir-411

microRNA set: CHKB-CPT1B
